Organism: Homo sapiens
Source: DisGeNET, all sources
Class: Mental Process

Score 0.1 to 0.3 (10):
- DRD2 (dopamine receptor D2)
- FRZB (frizzled related protein)
- SH3GL3 (SH3 domain containing GRB2 like 3, endophilin A3)
- GPR137B (G protein-coupled receptor 137B)
- ADGRL3 (adhesion G protein-coupled receptor L3)
- ANKS1B (ankyrin repeat and sterile alpha motif domain containing 1B)
- MS4A5 (membrane spanning 4-domains A5)
- CHST8 (carbohydrate sulfotransferase 8)
- DNAH12 (dynein axonemal heavy chain 12)
- LINC01818 (long independently transcribed non-coding RNA 1818)

Disease: Memory, Short-Term
UMLS: C0025265
